Organism: Mus musculus
Source: Alliance of Genome Resources disease annotations
Evidence codes: IEA electronic annotation

Associated genes (1):
- Sil1 (SIL1 nucleotide exchange factor): implicated via orthology, IEA based on SIL1 (Sce), sil1 (Dre)

Disease: Marinesco-Sjogren syndrome
A syndrome characterized by congenital cataracts, cerebellar ataxia, progressive muscle weakness due to myopathy, and delayed psychomotor development.
Identifier: DOID:0080195
Synonyms: Garland-Moorhouse syndrome; hereditary oligophrenic cerebello-lental degeneration; Marinesco-Garland syndrome; Marinesco Sjogren Garland syndrome; Marinesco-Sjogren-like syndrome (MSLS); Marinesco Sjogren syndrome hypergonadotrophic hypogonadism
Parent terms: is a autosomal recessive cerebellar ataxia; is a muscular disease; is a intellectual disability; is a syndrome; is a cataract
